RNA polymerase II complex binding
Dictyostelium discoideum, Gene Ontology annotations

Binding to an RNA polymerase II core enzyme, a multisubunit eukaryotic nuclear RNA polymerase typically composed of twelve subunits.

Identifier: GO:0000993
Synonyms: RNA polymerase II core binding; RNAP II core binding
Parent terms: is a RNA polymerase core enzyme binding
Child terms with annotated genes: RNA polymerase II general transcription initiation factor binding (3); RNA polymerase II C-terminal domain binding (2)
Aspect: molecular function
Evidence codes: IBA biological aspect of ancestor; IEA electronic annotation; ISS sequence or structural similarity

Genes annotated directly (5):
- pcf11 (ENTH domain-containing protein): enables, IEA; IBA
- gtf2b (transcription initiation factor IIB): enables, ISS
- DDB_G0269460 (hypothetical protein): enables, IEA; IBA
- rmp (RNA polymerase II subunit 5-mediating protein): enables, ISS
- elof1 (elongation factor 1): enables, ISS; IBA

Genes annotated directly: enables, IBA (4):
cdc73, ctr9, paf1, spt4

Further genes annotated to more specific terms (5):
- leo1 (RNA polymerase II complex component)
- DDB_G0286523 (hypothetical protein)
- gtf2e2 (transcription initiation factor IIE subunit beta)
- med11 (hypothetical protein)
- gtf2f1 (transcription initiation factor IIF subunit alpha)
